PMC9528698-NIHMS1835045-supplement-Supp Table 20 6.Xlsx-Control TTN-Gene TTN
Homo sapiens, Enrichr library Rummagene kinases

Study: PMC9528698
Set type: gene sets mined from supplementary tables of open-access papers
Resource: https://rummagene.com/

Genes (185):
ACE2, ACOXL, ACSL4, ACSM5, ACTB, ADA, ADAMTS19, ADAMTS4, ADAMTS9, ADH1A, ADH1B, ADH1C, ADM, APLNR, APOD, APOE, BAHCC1, BANP, BHLHE40, C1R, C3, CACNB2, CCBE1, CCDC150, CCL11,
CCL13, CCL2, CCL8, CCN1, CD63, CEBPD, CFD, CFL1, CHRDL2, CILP, CNTN5, CSF1, CTSC, CTSL, CTSV, CTU2, CXCL1, CXCL12, CXCL2, CXCL3, CYGB, DDX39A, EDNRB, EIF3L, ELOC,
EMP3, ENTREP2, FAM227B, FGF10, FGF7, FMNL1, FRMD3, FRMD6, FTH1, FTL, GADD45B, GALNT2, GNAO1, GPX3, GRID2, H3-3A, H3-5, HES1, HIC1, HIF1A, ICAM1, ID2, IER2, IER5L, IFITM2,
IFITM3, IGFBP4, JUNB, KAZN, KCNE4, KCNQ1, KDM6B, KIF26B, LAMA4, LDLR, LRP4, MAPK4, MARCKSL1, MAT2A, MGST1, MINAR2, MRGPRF, MRPS35, MT-ATP6, MT-CO1, MT-CO3, MT-CYB, MT-ND1, MT-ND2, MT-ND4,
MT1X, MT2A, MTHFR, NAA38, NABP1, NAMPT, NDUFS5, NHP2, NID2, NPPC, NR2F1, PCDH11X, PCDH11Y, PDE10A, PDE1C, PGAM1, PGAM4, PGF, PIM1, PLA2G2A, PLAT, PLAU, PLIN2, PLPP3, POLR2G,
PPL, PPP1R3C, PRELID1, PRICKLE1, PTGFR, PTGIR, PTGS2, PTMA, PTX3, R3HCC1, RAD23A, RARRES1, RASD1, RERG, RHOG, RIPOR3, RNASE4, RNF24, RPL13A, RPL27A, RPL31, RPL34, RPL37, RPLP0, RPLP0P6,
RPLP1, RPLP2, RPS11, RPS15, RPS18, RPS19, RSPO4, RYR2, S100A11, S100A4, S100A6, SCD, SEC61B, SEPTIN9, SERPINF1, SERPING1, SMG6, SOCS3, SOX9, SPC24, ST3GAL5, TAC1, THBS2, TIMP1, TMEM100,
TMSB10, TNFAIP6, TNFRSF19, TNS4, TWIST1, TYMP, VCAM1, VDR, XBP1, ZFP36
